Organism: Schizosaccharomyces pombe
Source: Gene Ontology annotations
Aspect: molecular function
Evidence codes: EXP inferred from experiment; IDA direct assay

Genes annotated directly (3):
- otg1: enables, EXP (part of protein O-linked glycosylation) PMID:33909078
- otg2: enables, IDA (occurs in Golgi apparatus; part of protein N-linked glycosylation) PMID:22988247; EXP (part of protein O-linked glycosylation) PMID:33909078
- otg3: enables, IDA (occurs in Golgi apparatus; part of protein N-linked glycosylation) PMID:22988247; EXP (part of protein O-linked glycosylation) PMID:33909078

GO term: alpha-1,3-galactosyltransferase activity
Catalysis of the transfer of a galactose residue from a donor molecule, such as GDP-galactose or UDP-galactose, to an oligosaccharide, forming an alpha-(1->3) linkage.
Identifier: GO:0001962
Parent terms: is a galactosyltransferase activity
